sequestering of BMP in extracellular matrix (GO:0035582)
Homo sapiens, miEAA, GO Annotations indirect mature

microRNAs (109):
hsa-miR-1-3p hsa-miR-106a-5p hsa-miR-106b-5p hsa-miR-1207-3p hsa-miR-124-3p hsa-miR-1249-5p hsa-miR-125b-5p hsa-miR-1262 hsa-miR-1273h-5p hsa-miR-1301-3p hsa-miR-1321 hsa-miR-133a-3p hsa-miR-1343-5p hsa-miR-149-3p hsa-miR-17-5p hsa-miR-1827 hsa-miR-1910-3p hsa-miR-192-5p hsa-miR-20a-5p hsa-miR-20b-5p hsa-miR-2110 hsa-miR-215-5p hsa-miR-25-3p hsa-miR-29a-3p hsa-miR-29b-3p
hsa-miR-29c-3p hsa-miR-30a-5p hsa-miR-30b-3p hsa-miR-3150a-3p hsa-miR-3175 hsa-miR-3192-5p hsa-miR-32-5p hsa-miR-3612 hsa-miR-363-3p hsa-miR-367-3p hsa-miR-3689a-3p hsa-miR-3689b-3p hsa-miR-3689c hsa-miR-3944-5p hsa-miR-4270 hsa-miR-4300 hsa-miR-4325 hsa-miR-4441 hsa-miR-450a-2-3p hsa-miR-4510 hsa-miR-4514 hsa-miR-4633-3p hsa-miR-4660 hsa-miR-4692 hsa-miR-4695-5p
hsa-miR-4701-3p hsa-miR-4716-3p hsa-miR-4728-5p hsa-miR-4739 hsa-miR-4756-5p hsa-miR-4779 hsa-miR-486-5p hsa-miR-5047 hsa-miR-508-5p hsa-miR-519a-3p hsa-miR-519b-3p hsa-miR-519c-3p hsa-miR-519d-3p hsa-miR-526b-3p hsa-miR-542-3p hsa-miR-5591-5p hsa-miR-6127 hsa-miR-6129 hsa-miR-6130 hsa-miR-6133 hsa-miR-650 hsa-miR-6500-5p hsa-miR-6511a-5p hsa-miR-6512-3p hsa-miR-661
hsa-miR-6720-5p hsa-miR-6726-5p hsa-miR-6736-5p hsa-miR-6742-3p hsa-miR-6754-5p hsa-miR-6760-5p hsa-miR-6763-5p hsa-miR-6776-5p hsa-miR-6779-5p hsa-miR-6780a-5p hsa-miR-6785-5p hsa-miR-6794-5p hsa-miR-6797-5p hsa-miR-6799-5p hsa-miR-6808-5p hsa-miR-6810-5p hsa-miR-6825-5p hsa-miR-6849-3p hsa-miR-6857-5p hsa-miR-6883-5p hsa-miR-6891-5p hsa-miR-6893-5p hsa-miR-7-5p hsa-miR-7106-5p hsa-miR-765
hsa-miR-766-3p hsa-miR-767-5p hsa-miR-7703 hsa-miR-920 hsa-miR-92a-3p hsa-miR-92b-3p hsa-miR-93-5p hsa-miR-939-5p hsa-miR-940
